Organism: Mus musculus
Source: miEAA, GO Annotations indirect mature

microRNAs (2):
mmu-miR-541-5p, mmu-miR-129-5p

microRNA set: negative regulation of small intestine smooth muscle contraction (GO:1904348)
